GO term: aromatic amino acid transmembrane transporter activity
Species: Canis lupus familiaris
Database: Gene Ontology annotations
Description: Enables the transfer of aromatic amino acids from one side of a membrane to the other. Aromatic amino acids have an aromatic ring.
Identifier: GO:0015173
Parent terms: is a carboxylic acid transmembrane transporter activity
Child terms with annotated genes: L-histidine transmembrane transporter activity (4); L-tyrosine transmembrane transporter activity (1); L-phenylalanine transmembrane transporter activity (2); L-tryptophan transmembrane transporter activity (3)
Aspect: molecular function
Evidence codes: IEA electronic annotation

Genes annotated directly (3):
- SLC16A10 (solute carrier family 16 member 10): enables, IEA
- SLC3A2 (solute carrier family 3 member 2): enables, IEA
- SLC7A5 (solute carrier family 7 member 5): enables, IEA

Further genes annotated to more specific terms (6):
SLC66A1 SLC38A3 SLC15A4 SLC7A1 SLC36A4 SLC43A2
